Gene set: mitochondrial translational termination
Species: Homo sapiens
Database: Harmonizome dataset GO Biological Process Annotations 2015
Description: The process resulting in the release of a polypeptide chain from the ribosome in a mitochondrion, usually in response to a termination codon (note that mitochondria use variants of the universal genetic code that differ between different taxa). (Gene Ontology, GO_0070126)
Link: http://amigo.geneontology.org/amigo/term/GO:0070126
Set type: biological process

Genes (83):
AURKAIP1, CHCHD1, DAP3, GADD45GIP1, GFM2, KGD4, MRPL1, MRPL10, MRPL11, MRPL12, MRPL13, MRPL14, MRPL15, MRPL16, MRPL17, MRPL18, MRPL19, MRPL2, MRPL20, MRPL21, MRPL22, MRPL23, MRPL24, MRPL27, MRPL28,
MRPL3, MRPL30, MRPL32, MRPL33, MRPL34, MRPL35, MRPL36, MRPL37, MRPL38, MRPL39, MRPL4, MRPL40, MRPL41, MRPL42, MRPL43, MRPL44, MRPL46, MRPL47, MRPL48, MRPL49, MRPL50, MRPL51, MRPL52, MRPL53, MRPL54,
MRPL55, MRPL58, MRPL9, MRPS10, MRPS11, MRPS12, MRPS14, MRPS15, MRPS16, MRPS17, MRPS18A, MRPS18B, MRPS18C, MRPS21, MRPS22, MRPS23, MRPS24, MRPS25, MRPS26, MRPS27, MRPS28, MRPS30, MRPS31, MRPS33, MRPS34,
MRPS35, MRPS5, MRPS6, MRPS7, MRPS9, MRRF, MTRF1L, PTCD3
